Organism: Homo sapiens
Source: DGIdb

Targets (5):
- RAC1 (Rac family small GTPase 1): PharmGKB
- PACSIN2 (protein kinase C and casein kinase substrate in neurons 2): PharmGKB
- ABCC4 (ATP binding cassette subfamily C member 4 (PEL blood group)): PharmGKB
- FSTL5 (follistatin like 5): PharmGKB
- IL6ST (interleukin 6 cytokine family signal transducer): PharmGKB

Compound: purine analogues
